Organism: Homo sapiens
Source: GeneSigDB
Tissue: Stomach
Study organism: Human
Platform: Custom cDNA Array
Source paper: PMID 15723654, Table31

Genes (23):
- ERBB2 (erb-b2 receptor tyrosine kinase 2)
- TEK (TEK receptor tyrosine kinase)
- PVT1 (Pvt1 oncogene)
- MYBL2 (MYB proto-oncogene like 2)
- MLH1 (mutL homolog 1)
- KRAS (KRas proto-oncogene, GTPase)
- EGR2 (early growth response 2)
- RB1 (RB transcriptional corepressor 1)
- CDK6 (cyclin dependent kinase 6)
- MYC (MYC proto-oncogene, bHLH transcription factor)
- CCK (cholecystokinin)
- MTAP (methylthioadenosine phosphorylase)
- IQGAP1 (IQ motif containing GTPase activating protein 1)
- CCNE1 (cyclin E1)
- ZBTB35 (zinc finger and BTB domain containing 35)
- MET (MET proto-oncogene, receptor tyrosine kinase)
- CTNNB1 (catenin beta 1)
- CYP1A1 (cytochrome P450 family 1 subfamily A member 1)
- CD44 (CD44 molecule (IN blood group))
- DNMT3A (DNA methyltransferase 3 alpha)
- SDC1 (syndecan 1)
- LMO2 (LIM domain only 2)
- SNRPN (small nuclear ribonucleoprotein polypeptide N)

Signature: Stomach_Takada05_29genes
Table 3. Genes showing high-level amplifications and homozygous deletions among 31 gastric cancer cell lines † n  Total number of cell lines involved in high-level amplification or homozygous deletion  ‡ well  total number of cell lines from well-differentiated tumors showing amplification or homozygous deletion   § Un  total number of cell lines from undifferentiated tumors showing amplification or homozygous deletion  ¶ amplification observed without information about histological subtype  †† one of these lines was established from an adenosquamous gastric cancer (GC)  ‡‡ this cell line was established from adenosquamous GC.
